Organism: Homo sapiens
Source: miEAA, GO Annotations indirect mature

microRNAs (2):
- hsa-let-7c-5p
- hsa-miR-30c-5p

microRNA set: type B pancreatic cell differentiation (GO:0003309)
